# gestational diabetes

Organism: Homo sapiens
Source: DISEASES (Jensen lab), knowledge channel; confidence from 1 to 5

A diabetes mellitus that manifests during pregnancy.

Genes annotated directly: confidence 5, MedlinePlus (8):
KCNQ1, CDKAL1, KCNJ11, GCK, MTNR1B, IRS1, IGF2BP2, TCF7L2

Identifier: DOID:11714
Synonyms: GDM; gestational diabetes mellitus; maternal gestational diabetes mellitus; Pregnancy-Induced Diabetes
Parent terms: is a Pregnancy Complications; is a diabetes mellitus
